Organism: Homo sapiens
Source: Enrichr library DepMap WG CRISPR Screens Broad CellLines 2019
Set type: genes whose CRISPR knockout reduces the fitness of a cancer cell line
Resource: https://depmap.org/

Genes (448):
ALG12, DERL2, ASB3, APC, SRD5A3, NIPBL, KMT2B, NGDN, CBX3, DPH2, IRF2BP2, COXFA4, TSC2, CDC25A, PEX7, MMP19, IPPK, TBP, ADAT3, MTERF3, LSM10, ME2, ZNF629, SLAMF9, NDUFA9,
TAF6L, ZNF644, VPS39, SAP130, TSC1, PDK2, PEX10, CEP152, KHDC4, BCAN, H2AC14, SH3GL1, MRPL23, SACK1C, H2BC3, SEPHS1, ASF1B, TRUB2, FECH, NFYA, RBM4, GART, TRIM28, TADA1, DYRK1A,
RPP25L, MED16, PMM2, MRPL1, ELAVL1, SMARCD1, HMGXB3, BCAS3, MAPK14, COQ7, CD2BP2, PSAT1, NPC1, EHMT2, SLC16A5, BRPF1, FOXL2, RPL13A, GOLGA6L6, NDUFA10, TOMM70, MRPL48, RHOA, TAF5L, KRTAP10-9,
ATP6V0A2, EIF4E2, MEF2C, PPP1R14B, DLD, MED13L, HIF1AN, PCYT2, DNM1, DPPA5, EBF1, SAMD4B, PTP4A2, DLST, PSME2, SPG21, EPC2, PA2G4, FPGS, MORF4L1, EEF1E1, UQCC1, PTCD1, RRAGA, CD79A,
SLC7A1, CCNC, AP3B1, FSAF1, SUPT7L, WDR48, YWHAZ, GCH1, DHX29, QRICH1, LEO1, AKT2, FLI1, FAR1, WIZ, H2AC12, NDUFS1, HSPA8, ALAD, NUP50, EAPP, NDUFAF7, CAB39, DARS2, POLE3,
MUS81, DEPDC5, TAF3, NDUFC2, SLC20A1, RPUSD4, ZC3H4, C19orf25, SYK, COX16, UBE3A, PRAMEF5, USP17L5, ZNF98, COA5, PET100, ACAD9, RAD50, H2BC18, MTHFD1, EED, TRMT10C, S100A11, NUBPL, MDM4,
MYB, RAB7A, LDB1, DOT1L, MALSU1, DNAJC19, LIG1, UBR3, LUC7L2, ZMIZ1, GCLC, SPRR2G, FBXW11, MEN1, BTAF1, PALB2, COX6B1, CMIP, CRX, PRPF39, NSD1, IRF4, B4GALT3, ABCG1, TADA2B,
LTAP1, UQCR10, MED25, MRPS28, MRPL51, HNRNPA2B1, DPH1, NAT16, EIF3J, SHE, ZNF133, PPP6R3, STN1, CDCA3, CTBP2, UXS1, SMARCA4, WDR59, ELOF1, HNRNPA0, RAD1, NDUFB3, KAT2A, CCDC78, COA6,
SGCE, NXT1, DCAF15, ATIC, SH2D2A, KPNA6, ACOT12, DNAJA1, MXRA7, UBE2G2, KCTD5, PRP4K, ATCAY, PDCD6IP, NARS2, SYVN1, WASHC3, PAX5, TIGD1, MRPL37, DHX35, ATP5PO, NRAS, GANAB, SLC1A5,
WASHC5, PAICS, ZNF335, CDIN1, ABT1, ADNP, MEAF6, GPI, SLC31A1, MRPL24, GPHRA, TREML2, POLG, COQ5, PPCDC, KPNA2, GCSH, VCPIP1, MED15, NUP37, DNMT1, FEM1A, PDXK, MTERF4, CEPT1,
BRMS1, UGP2, TMEM82, PRLHR, ERCC4, GOT2, GTPBP10, PFAS, GIGYF2, PACS1, LIAS, DDX39A, SNRPA, NDUFB7, MRPL47, MRM2, XRCC1, PEX14, PEX2, SETD1B, NPRL2, COX6A1, RBM27, TMEM208, TFAP4,
RANBP1, KMT2D, SLC38A2, FOXO1, DCPS, AHCYL1, HHEX, FH, TUBD1, FDX1, SERF2, EXOC2, LIN54, SHOC2, PTAR1, FOXRED1, SCO2, CEP55, MDM2, UMPS, LRRC15, LAMTOR1, PEX6, CCM2, ZEB2,
H3C11, NDUFB5, IGSF3, UROS, GET4, IWS1, CD81, SLC4A5, ZBTB2, GABPB1, MOK, MRPL44, PSMF1, ATP1B3, WDR83, NDUFS8, ZNF728, COX20, ATP5F1A, BAZ1B, ADSS2, BTBD9, PSAP, RPUSD3, ERGIC1,
ATF7IP, H2BC15, PEX26, UBE2T, KXD1, MGAT1, LENG1, NAMPT, H2AC18, OGFR, RFWD3, H2BC21, CREBBP, TRIT1, ACLY, LDLR, ARMC6, SLC25A19, BEND3, MBNL1, SYT2, PPCS, VPS16, ZNF143, RFK,
GON4L, KIF20A, MTG1, COA3, MED24, MAPK6, ANKS6, SYNCRIP, ISCA1, CLK2, NMNAT1, FANCL, SUDS3, OSBP, RPS10, HNRNPF, RUNX1, SMARCA5, PTMA, CHTOP, PIK3CD, MAPKAP1, AMBRA1, ARID4B, FANCI,
CARS2, GFPT1, CPAMD8, ZDHHC7, RAB10, CCND3, H4C12, KRTAP4-7, BRD9, KRT18, NDUFB9, MYT1L, WNT7A, ZC3H11A, MINDY2, COX18, EP300, SLC19A1, NDUFV2, ZNF24, SZT2, TLE4, ALG8, YTHDF2, UTP6,
OGA, MCM10, BRD2, SLC4A7, VPS26A, IGLL1, TPK1, PI4KB, CERS2, TAF1A, TYMS, DDN, DIDO1, PSG8, VPS54, TRNAU1AP, EFR3A, OGDH, GNPNAT1, ANKRD17, FANCD2, FLCN, COX11, CAD, CBFB,
SUPT20H, MAPRE1, NDUFS7, CD19, CTDSPL2, RHOH, NBPF15, SLC16A1, PEDS1, NDUFAF1, DROSHA, TAF4, HK2, ARID2, SLC38A1, BRIP1, SLC2A1, TMEM161B, DPF2, TRIM49C, EIF2AK4, LCE1E, UAP1

Gene list: NALM-6
